Organism: Mus musculus
Source: TFLink, small- and large-scale evidence

Targets (1095):
Tmem220, Tubg2, Pbld1, Utp14b, Slc39a13, Pfn1, Pex13, Zeb2, Pde4d, Tnfaip6, 2210016L21Rik, Maf, Rictor, Sucla2, Tnnt1, Cdk6, Cox6b1, Usf3, Elf1, Yars2, St6galnac6, Sp3, Fcor, Etl4, Hnrnpu,
Efna1, Col25a1, Nr5a2, Nup35, Fem1a, Itpk1, H2ac13, Fut9, Kctd4, Psmb6, Foxp1, Cox15, Slc6a6, Zfp608, Commd2, Tns3, Tmem260, Zfp1004, Rbpj, Pdgfd, Ccser2, Fam90a1b, Trex1, Cntnap2, Chd4,
Atf6, Zfp746, Tet2, Etv5, Mrpl39, Fbxo36, Dhx16, Ackr4, Fubp1, Arhgef12, Gabpb1, Nid2, Stmn1, Utp3, Plekhb1, Scg2, Eogt, Borcs5, Apol7a, Elmo1, Mpzl1, Arf4, Zfp607b, Frmd5, Sox21,
Slc35d2, Qser1, Nop10, Vstm2a, Cenpi, Sgce, Slc35g1, Alyref2, Ogt, Glra3, Nop58, Trim12a, Tuba1b, Mvb12b, Fis1, Hax1, Eif4e, Ints13, Ppp3r1, Cntnap3, Magi2, Ipo11, Dusp19, Gcnt2, Got2,
Eya1, H3c2, Pus10, Qdpr, Ifitm1, Rabgap1l, Foxn3, Myo10, Tyro3, Ypel1, Rnasel, Otud4, Cfap53, Cbx5, Pik3r4, Trio, Asxl1, Eif4h, St7, Arl6ip5, Fam169a, Setd2, Tmem11, Zbtb38, Cacna2d4,
Cd9, Aanat, Hus1, Gdf3, Snapc5, Wtap, Omg, Otud5, Megf8, Slco5a1, 9530068E07Rik, Fah, Rev3l, Hsp90aa1, Epb41l5, Cand1, Fbxo11, Abca8b, Eef1a1, Nnmt, Rnf7l, Zfp219, Wnk3, Tgif1, Elapor1,
Bcat1, Anp32e, Chd2, Cyb5r1, Tomm40l, Gm28043, Rusc2, Plcb4, Mras, Rbm39, Nt5m, Sycp2l, Cdk5r1, Rsrc1, Vegfc, Dnajc13, Cep170, Ifi35, Zfp516, Creb1, Klhl5, Arhgef25, Pabpc4, Srpk1, Psmd13,
Jmjd1c, Fkbp5, Lrpap1, Mtbp, Marf1, Atg13, Aloxe3, Clec12a, Igf2bp1, Zup1, Mindy2, Kdm1a, Kcna7, Gas2, Tesk2, Ldha, Pcdhgb5, Rarg, Hcn1, H2ac23, Ino80d, Cnpy1, Mycn, Alg13, Dcun1d3,
Trim71, Zbtb20, Nrg4, Dcp1b, Cxxc4, Ankrd35, Sema4d, Nup205, Nfia, Trim6, Tmem39a, Vangl1, Npc1, Pcf11, Prmt3, Wdr91, Nfat5, Gm20604, Tph2, Ythdc1, B3gnt5, Cab39, Impa2, Sash1, Snx17,
Slc30a7, Zfp57, Matr3, Dpp8, Dhrs7, Eps15, Slc60a2c, Osbpl9, Dhx32, Pde7a, Ctcf, Luc7l2, Klf3, Dppa4, Zfp958, Rpl24, Jarid2, Prickle2, Upp1, Ralgps2, Cyyr1, Ank3, Syngr1, Cdhr18, Psap,
Prickle1, Mllt11, Lrrc34, Hist1h2ap, Rnf135, Cdca2, Abt1, Psmc6, H2az2, Porcn, Acox1, Dock10, Mrpl58, Spats2l, Arid2, Nf1, Igf2bp3, Ebi3, Lrrc49, Pnpla8, Hnrnpd, Nifk, Arid1a, Slc19a3, Fbxo10,
Mrpl11, Xiap, Etv1, Cox16, Nub1, Apobec1, Zscan26, Ptpn22, Ube2e1, Slc25a12, Sppl3, Tcf12, Mab21l3, Saa3, Cdk19, Klhdc10, Eif3f, Boll, Adgrl1, Ppp1r9a, Atad2b, Zdhhc18, Gm11627, Irak3, Cd300lg,
Tle4, Casz1, Rbm47, Kif20b, Hprt1, Sgk1, Mdm4, Hnrnph3, Tmem38b, Ank2, Slc25a53, Sbno1, Neil3, Emc9, Cdc73, Dnpep, Iars1, Stx3, Pgghg, Sh3bgrl, Art5, Bclaf1, Bcl9, Plin2, Mast2,
Chek2, Nnt, Lrp2, Emx2, Actl6a, Prkci, Spmip7, Plet1, Pfkfb4, Magt1, Rdh10, Fig4, Sbds, Rbfox2, Clcn3, Cdiptos, Dock9, Hspb1, Wrap53, Suclg1, Abl2, Zfp207, Bbs2, Arhgap18, Zfp148,
Fbxo15, Dnajc21, Csgalnact1, Mogat1, Gm973, Gm20537, Fbxo47, Lmo7, Ly6g6e, Dnajc6, Enah, Arl14ep, Fam98a, H3c1, F8, Dusp6, H2-T24, Cdkn1a, Cenpb, Ackr3, Mov10, Setd5, Myef2, Rps23rg1, Prorsd1,
Gys1, Rapgef2, Katnbl1, Zc3h15, Mxi1, Rapgef6, Stum, Arpc3, Scamp1, Ect2, Zfp568, Trim34b, Snrpn, Evi5, Spred1, Glra2, Trav6-3, Septin1, Zfp74, Slc29a1, 1700020L13Rik, Trps1, Zfp512, Trpm7, Fsbp,
Glrx2, Tpd52, Cops7b, Fan1, Lsm2, Med18, Tmem156, Mrpl33, Txlnb, Gucy1a2, Dtl, Cnnm1, Gjb3, Rnf125, Acadm, Jade1, Kansl1, Tcea3, Il33, Snx12, Fetub, Abcb8, Timp1, Mc5r, Zfp600,
Nudt1, Gsr, Ttc33, Satb1, Pcmtd1, Micu1, Shcbp1l, Zfp710, Smim18, Pcdha1, Tcl1, Cripto, Fundc2, Zfp952, Hormad2, Eif4g1, Gm5464, Spp1, Tia1, Mcm6, Exph5, Tdh, BC048507, Nbr1, Rtn1,
H2ac7, Vps35l, Mnat1, Cpsf6, Bclaf3, Osbpl1a, Clec2d, Zfp791, Trip12, Dnah14, Apold1, Gabarapl2, Tmbim4, Cndp2, H2ac22, Tmem253, Rmc1, Elavl4, Axl, Ptch1, Sulf1, Slc1a5, 4930519P11Rik, Rragc, Ssc4d,
Olig3, Cfap161, Birc6, Hscb, Ripply1, Csrnp3, Dhx9, Flrt3, Rps26, Tti2, Elovl6, Eif4e1b, Ercc4, Ebf1, R3hdm1, Esrrb, Nek7, Hnrnpk, Pml, Pcdha6, Acss1, Uba2, Ccdc171, Avl9, Fgf13,
Slc12a2, Marcks, Tbc1d23, Or8b49, Cfap221, Rims1, Abi1, Tsc22d1, Pcdhga6, Lix1, Tcf4, Pbx4, Edn1, Rbbp7, Rpe, Atf7ip, Ly75, Cox7a1, H60b, Pakap, Dlg1, Adar, Zfp182, Hdac9, Vkorc1,
Ddc, Clk4, Asnsd1, Il17rd, AW146154, Sh3tc1, Hpgd, Cald1, Oas1g, Itga6, Plekha2, Abcg2, Adgrb3, Ubl3, Ccnc, Wdr64, Ncam1, Cox17, Rpgrip1, Ccdc162, Mylpf, Spic, Tnrc18, Polr1f, Lactb2,
Pdzk1, Mbd5, Dab2ip, Ylpm1, Fgfr1, Gimap9, Xrn1, Zc4h2, Ccna2, Adam5, Mobp, Eif3e, Gm20390, Sypl2, Slc12a6, Slc35f2, Tceal9, Stk38, Tomm5, Wdtc1, Dcst1, Armcx1, Polr3g, Cpne8, Adipor2,
Usp45, Fbxl17, Cilk1, Xrcc5, Tfrc, Pfdn4, Rbmx2, Mkrn2, Tph1, Vpreb1a, Rpl5, Tsr2, Eci2, Pot1b, Trim13, Cped1, Fut10, Btf3l4, Atxn7l1, Ston1, Hnrnpdl, Irgm1, Nhsl1, Ankrd55, Trim26,
Acot7, Park7, Uba1, Mt2, Cog3, Poln, Magohb, Pikfyve, Rerg, Tbc1d9b, Snx1, Ubb, Nfe2l1, Rps29, Eid2b, Tmem231, Rgs19, Apoo, Akt3, Stat3, Rnf157, AA474408, Mpc1, Ctdsp1, Slc27a2,
Ywhah, Slc25a40, Ambra1, Pxk, Mat2b, Slc6a15, Epha3, Angpt2, Xkr8, Cept1, Plcxd3, Adamts6, Ddo, Prdm1, Senp3, Ncapd2, Trim34a, Mymx, Gid8, Gpt2, Nuggc, Gm14393, Zfp609, Frem1, Tex14,
Tbc1d4, Adgra2, Atxn1, Esrrg, Ankrd6, Afg1l, Clcc1, Lmbrd1, Hlf, Emb, H2bc7, Wnk1, Oacyl, Shb, Wdr76, Timm23, Rabgap1, G2e3, Sh3kbp1, Slc13a2, Alg8, Plekha1, Arhgap21, Pbx2, Prune1,
Rab30, Yif1b, Armc9, Sec61a2, Cpeb3, Nab2, Usp22, Zfp106, Zfp810, Nrip1, Cox7a2, Znrf1, Morf4l2, Pcdhb18, Atg2a, Slf2, Dok2, Snrpd1, Hmgxb4, Ppfia3, Cerkl, Efr3a, Zfp961, Fryl, Urgcp,
Shisa2, Pds5a, Clk1, Rab27a, Rdm1, Frrs1, Pttg1, Aff1, Zfp345, Dlg5, Nupr1, Dnm2, Map2k6, Fam185a, Pard3, Nox4, Creb3l2, Dpysl3, Zfp3, Ifit2, Gm14401, Kif26b, Fstl5, Nras, Zhx2,
Fam169b, Nfib, Myrf, Morc1, Akap13, Mtf2, Pot1a, Hsd17b11, Fbxo27, Smarca5, Tpp2, Tle5, Mars1, Tanc1, Ube3c, Rnf8, Leo1, Fry, Bicd1, Tm7sf3, Haus3, Srrm2, Cdipt, Nufip2, Aebp2,
Jag1, Macf1, Tyw1, Vwc2l, Rpl23, Cdkl3, Ctps2, D16Ertd472e, Ift46, Klhl34, Zfp760, Pax6, Tm2d1, Gprc5a, Nme1, AU018091, Cdc14b, Cyp2j6, Cited2, Lpar6, Frmd4b, Luzp1, Pelp1, Prrt1b, Clasp2,
Spg11, Tnfrsf11a, Kras, Bard1, Kcnj8, Gnai2, Prrc2a, Eml5, Polg, H2bc4, Palld, Asic5, Rad54b, Dst, Zfp521, Atp5mc1, Fbxw7, Syndig1, Wapl, Slc43a1, Tmsb10, Elf5, Pir, Sh3gl1, Arih2,
Homez, Suco, Phip, Arhgap26, Fyttd1, Cebpzos, Rsl24d1, Atp8a1, Mcc, Zbtb18, Mreg, Fbln5, Dcaf10, B230307C23Rik, Ticrr, Ndst3, Gabpb2, Mtcl1, Zdhhc21, Ppp1cc, Dapp1, Fbxl3, Mcph1, Gsta4, Tenm3,
Il1rl2, Vps50, Ccdc177, Mbnl1, Lasp1, Bcl6, Lmo4, Gpr19, Fubp3, Wls, Arhgef26, Fh1, Srgap3, Acsl3, Pla2g10, Sec24b, Dppa2, Gm867, Tbx3, Plpp1, Slc7a7, Izumo2, Gfer, Plp2, Smyd3,
Ankrd40, Rhoq, Scp2, Dcdc2a, Ak4, Pgap2, Cyp27a1, Nup85, Tcf7l2, Tfdp2, Spta1, Mlh3, Mettl2, Lrrtm3, Ptprz1, Tzmp1, Mrm2, Sfrp1, Armcx4, Slc23a2, Slc25a5, Schip1, Ptk2b, Spns1, Ppef2,
Mageb16, Atp7a, Scpep1, Nus1, H4c1, Commd4, Dppa5a, Adamts10, Abcc10, Zfp592, Rpf1, Chd9, Bpnt1, Astn1, Atp9a, Zfp532, Rras, Anapc5, Calr4, Peg10, Dusp12, Cep120, Xpa, Tcte2, Creb3l1,
Dbf4, Irak2, Cep41, Agk, Scn2a, Rmp64, Hsp90ab1, Liph, Mllt3, Wdr5b, Atg14, Cdh6, Gnpnat1, Mettl17, Atp10d, Mrpl13, Pgk1, Hltf, Cdh10, Prr13, Hoxd8, Pwwp2a, Apc, C1rl, Chrna9,
H2ac11, Syp, Tmem117, Ddx59, Nt5c3, Krtap5-21, Fndc3a, Zmym1, Snurf, Jade3, Dhx57, Prmt6, Fbxo5, Itprip, Zmynd8, Coro2a, Or11a4, Cmklr2, Rnf103, Lin54, Sms, Spry1, Atf1, Akr1c19, Ipmk,
Usp44, Zfp143, Ripk1, Tpd52l1, Wsb2, Hbegf, Zfp60, Gramd1a, Hook2, Pou2f1, Gpr21, Adam32, Slc8b1, Ssbp3, Eddm13, 2410137M14Rik, Birc2, Ifitm5, Pgap1, Arhgap28, Hmgn2, Meis2, Map4, Zfp595, U2surp,
Spin4, Tstd3, Gadd45g, Dmtf1, Cep164, Nkapl, Plekha4, Rhbdl2, Sun1, Zbtb33, Camk1d, Chac2, Rif1, Nucks1, Cxcr3, Snai2, Shroom2, Fam221a, Aim2, Dennd2c, Abl1, Fignl1, Slc37a2, Zfp949, Cast,
4833439L19Rik, Mtus1, Spag9, Cep112, Tcaf2, Defb30, Fanci, Snrpg, Skida1, Stxbp3, Fancd2os, Fgd4, H2ac6, Srrm3, Pfkp, Itpka, Aldh18a1, Kat6a, Poldip3, Slc7a3, Sertad2, Htr2b, Zfp560, Aasdh, Tmem191,
AW551984, Tbrg1, Zfyve9, Dpf3, Pkp4, Gpx7, Nphp3, Opa1, Rcc2, Zc3hav1, Fam193a, Defb1, Ccdc68, Mme, Itgbl1, Elobl, Hecw2, Ctbp2, Dnajb4, Otop1, Selenop, Apela, Cdk2ap1, Mindy1, Isl1,
Nfyc, Rbm28, Tmed7, Spry4, Idh1, Cop1, Top3b, Rangap1, Papola, Med1, Pou6f1, Pipox, Tjp2, Ywhae, Sall4, Neil1, Rsbn1, Morc2b, Rev1, H2ac8, Ucp2, 2210418O10Rik, Rbm25, Sox11, Gjc1,
Parp2, Tmem131l, Nqo1, L1td1, Myadml2, Lmo1, Gmfb, Zkscan5, Vldlr, H2ac4, Phyh, N4bp2l2, C1ra, Ubqln2, Smarcd3, Ssr2, Dpy19l1, Trip4, F13b, Pbld2

Transcription factor: Sall1 (spalt like transcription factor 1)
